Gene set: Stuve-Wiedemann syndrome ORPHA:3206
Species: Homo sapiens
Database: Enrichr library Orphanet Augmented 2021
Set type: genes associated with a disease
Resource: http://www.orphadata.org/

Genes (101):
LRP6, COL4A5, GNG12, FAM13C, PRICKLE2, LIFR, KIAA1217, EFEMP1, HSPB8, MID1, CALD1, HSPA12A, PARD3, AGAP1, FSTL1, CAP2, EPB41L1, GPRC5B, APBB2, ASAP3, ADCY6, MAP1B, MAGI1, FAT1, TEAD1,
AMOTL2, FZD4, NES, CHST3, FIGN, PRKAA2, PRRG1, DOCK1, FAT4, ITSN1, COL12A1, ANTXR1, OBSL1, UNC13B, EML1, KIRREL1, RBFOX2, TJP1, PCDH7, CACNA2D1, LGR4, NCKAP1, PTPRF, NFIB, SLIT2,
CDC42BPA, FERMT2, DDAH1, MARK1, DST, LRP4, LIMCH1, PARD3B, SH3D19, TMEM47, COL4A2, CADPS2, NUAK1, ZFYVE9, ENAH, PARVA, YAP1, GUCY1A2, MPDZ, IGFBP5, TENM3, LARP6, CCN1, LAMB1, ADGRL2,
GJA1, PTPRG, NR2F2, BCAR1, PPP1R3C, PLS3, SMARCA1, RND3, LRIG3, PTK2, EGFR, COL4A1, AADAT, SLC7A2, CPE, EDIL3, TANC1, TUSC3, WWTR1, PTPN21, NAV2, RAI14, RASSF8, DAB2IP, SCARA3,
NR2F1
